GO term: positive regulation of stress-activated MAPK cascade
Species: Bos taurus
Database: Gene Ontology annotations
Description: Any process that activates or increases the frequency, rate or extent of signal transduction mediated by the stress-activated MAPK cascade.
Identifier: GO:0032874
Synonyms: positive regulation of p38 MAPK signaling; positive regulation of p38 MAPK signalling; positive regulation of stress-activated MAPK signaling pathway; positive regulation of stress-activated MAPK signalling pathway; positive regulation of stress-activated MAPKKK cascade; positive regulation of stress-activated MAPKKK signaling pathway
Parent terms: is a regulation of stress-activated MAPK cascade; is a positive regulation of MAPK cascade; is a positive regulation of stress-activated protein kinase signaling cascade
Regulates: positively regulates stress-activated MAPK cascade
Aspect: biological process
Evidence codes: IBA biological aspect of ancestor; IEA electronic annotation; ISS sequence or structural similarity

Genes annotated directly (3):
- TGFB2 (transforming growth factor beta 2): involved in, ISS
- KLHDC10 (kelch domain containing 10): involved in, IBA
- TAOK1 (TAO kinase 1): involved in, IBA; IEA

Genes annotated directly: involved in, IEA (6):
- EIF2AK2 (eukaryotic translation initiation factor 2 alpha kinase 2)
- TAOK2 (TAO kinase 2)
- IL26 (interleukin 26)
- INAVA (innate immunity activator)
- ARL6IP5 (ADP ribosylation factor like GTPase 6 interacting protein 5)
- TAOK3 (TAO kinase 3)
